Organism: Mus musculus
Source: Gene Ontology annotations
Aspect: biological process
Evidence codes: IEA electronic annotation; ISO sequence orthology

Genes annotated directly (1):
- Scp2 (sterol carrier protein 2, liver): involved in, IEA; ISO

Further genes annotated to more specific terms (2):
Anxa2, Ldlrap1

GO term: positive regulation of intracellular cholesterol transport
Any process that activates or increases the frequency, rate or extent of the directed movement of cholesterol within cells.
Identifier: GO:0032385
Synonyms: up regulation of intracellular cholesterol transport; up-regulation of intracellular cholesterol transport; upregulation of intracellular cholesterol transport
Parent terms: is a positive regulation of cholesterol transport; is a positive regulation of intracellular sterol transport; is a regulation of intracellular cholesterol transport
Regulates: positively regulates intracellular cholesterol transport
Child terms with annotated genes: positive regulation of receptor-mediated endocytosis involved in cholesterol transport (2)
